RNA-directed DNA polymerase activity
Rattus norvegicus, Gene Ontology annotations

Catalysis of the reaction: a 2'-deoxyribonucleoside 5'-triphosphate + DNA(n) = diphosphate + DNA(n+1); RNA-template-directed extension of the 3'-end of a DNA strand by one deoxynucleotide at a time.

Identifier: GO:0003964
Parent terms: is a DNA polymerase activity
Child terms with annotated genes: telomerase activity (7)
Aspect: molecular function
Evidence codes: IEA electronic annotation; ISO sequence orthology

Genes annotated directly (5):
- AABR07027267.1: enables, IEA
- AABR07043115.1: enables, IEA
- Polq (DNA polymerase theta): enables, IEA
- Terc (telomerase RNA component): contributes to, ISO
- Tert (telomerase reverse transcriptase): enables, IEA; ISO

Further genes annotated to more specific terms (5):
Dkc1 Terf1 Ptges3 Terf2 Tep1
